microRNA set: cardiac conduction (GO:0061337)
Species: Mus musculus
Database: miEAA, GO Annotations indirect mature

microRNAs (71):
mmu-miR-324-3p mmu-miR-467f mmu-miR-155-5p mmu-miR-206-3p mmu-miR-466l-5p mmu-miR-503-3p mmu-miR-297b-3p mmu-miR-1187 mmu-miR-467g mmu-miR-1195 mmu-miR-883a-3p mmu-miR-339-5p mmu-miR-425-5p mmu-miR-466o-3p mmu-miR-466i-3p mmu-miR-466m-3p mmu-miR-466a-5p mmu-miR-466k mmu-miR-153-3p mmu-miR-466d-3p mmu-miR-1a-3p mmu-miR-16-1-3p mmu-miR-222-3p mmu-miR-17-5p mmu-miR-490-3p
mmu-miR-340-5p mmu-miR-672-3p mmu-miR-706 mmu-miR-466a-3p mmu-miR-290a-5p mmu-miR-7212-3p mmu-miR-466q mmu-miR-301b-3p mmu-miR-1199-5p mmu-miR-297b-5p mmu-miR-297c-5p mmu-miR-1954 mmu-miR-300-3p mmu-miR-9-3p mmu-miR-466d-5p mmu-miR-466e-3p mmu-miR-136-5p mmu-miR-329-3p mmu-miR-3089-5p mmu-miR-883b-3p mmu-miR-466f-3p mmu-miR-144-3p mmu-miR-466e-5p mmu-miR-5135 mmu-miR-297a-5p
mmu-miR-362-3p mmu-miR-8118 mmu-miR-9-5p mmu-miR-669c-3p mmu-miR-1198-5p mmu-miR-466i-5p mmu-miR-876-5p mmu-miR-342-3p mmu-miR-7b-5p mmu-miR-363-5p mmu-miR-511-3p mmu-miR-194-5p mmu-miR-709 mmu-miR-292a-5p mmu-miR-19b-3p mmu-miR-669d-5p mmu-miR-298-5p mmu-miR-190a-5p mmu-miR-671-5p mmu-miR-181a-5p mmu-miR-466p-5p
